Compounds and their targets, Probes & Drugs
Organism: Homo sapiens
Each line gives the genes, then the name.

SCN9A (biochemical pActivity 6.22; cellular pActivity 6.22); SCN5A (biochemical pActivity 5.07; cellular pActivity 5.07) -> PD191963
SCN9A (biochemical pActivity 6.23) -> PD189670
SCN9A (biochemical pActivity 6.23) -> PD191082
SCN9A (biochemical pActivity 6.23; cellular pActivity 6.23) -> PD189866
SCN9A (biochemical pActivity 6.23; cellular pActivity 6.23); SCN5A (biochemical pActivity 4.57; cellular pActivity 4.57); KCNH2 (cellular pActivity 5.7) -> PD190507
SCN9A (biochemical pActivity 6.24) -> PD190659
SCN9A (biochemical pActivity 6.24) -> PD190913
SCN9A (biochemical pActivity 6.24) -> PD191174
SCN9A (biochemical pActivity 6.24) -> PD191175
SCN9A (biochemical pActivity 6.24) -> PD191401
SCN9A (biochemical pActivity 6.24); EGFR (biochemical pActivity 7.36); ERBB2 (biochemical pActivity 7.66) -> PD189248
SCN9A (biochemical pActivity 6.24); NTRK1 (biochemical pActivity 8.05) -> PD189666
SCN9A (biochemical pActivity 6.24; cellular pActivity 6.24) -> PD189848
SCN9A (biochemical pActivity 6.24; cellular pActivity 6.24) -> PD191789
SCN9A (biochemical pActivity 6.24; cellular pActivity 6.24) -> PD191936
SCN9A (biochemical pActivity 6.24; cellular pActivity 6.24) -> PD192310
SCN9A (biochemical pActivity 6.24; cellular pActivity 6.24); SCN5A (biochemical pActivity 5.6; cellular pActivity 5.6) -> PD191939
SCN9A (biochemical pActivity 6.25) -> PD189202
SCN9A (biochemical pActivity 6.25) -> PD190912
SCN9A (biochemical pActivity 6.25; cellular pActivity 6.25); SCN5A (biochemical pActivity 5.34; cellular pActivity 5.34) -> PD189975
SCN9A (biochemical pActivity 6.26) -> PD190544
SCN9A (biochemical pActivity 6.26) -> PD191173
SCN9A (biochemical pActivity 6.26; cellular pActivity 6.26) -> PD189013
SCN9A (biochemical pActivity 6.26; cellular pActivity 6.26) -> PD189592
SCN9A (biochemical pActivity 6.26; cellular pActivity 6.26) -> PD189594
SCN9A (biochemical pActivity 6.26; cellular pActivity 6.26); SCN5A (biochemical pActivity 6.01; cellular pActivity 6.01) -> WAY-639872
SCN9A (biochemical pActivity 6.27) -> PD190552
SCN9A (biochemical pActivity 6.27) -> PD190918
SCN9A (biochemical pActivity 6.27) -> PD191181
SCN9A (biochemical pActivity 6.27) -> PD191297
SCN9A (biochemical pActivity 6.27) -> PD191407
SCN9A (biochemical pActivity 6.27; cellular pActivity 6.27) -> PD191548
SCN9A (biochemical pActivity 6.28) -> PD189534
SCN9A (biochemical pActivity 6.28) -> PD190551
SCN9A (biochemical pActivity 6.28) -> PD190775
SCN9A (biochemical pActivity 6.28) -> PD191062
SCN9A (biochemical pActivity 6.28; cellular pActivity 6.28); SCN5A (biochemical pActivity 4.8; cellular pActivity 4.8) -> PD191959
SCN9A (biochemical pActivity 6.28; cellular pActivity 6.28); SCN5A (biochemical pActivity 5.28; cellular pActivity 5.28) -> PD192211
SCN9A (biochemical pActivity 6.28; cellular pActivity 6.28); SCN5A (biochemical pActivity 5.96; cellular pActivity 5.96) -> PD192179
SCN9A (biochemical pActivity 6.28; cellular pActivity 6.29); SCN5A (biochemical pActivity 5.68; cellular pActivity 5.46) -> PD191703
